Organism: Homo sapiens
Source: Alliance of Genome Resources disease annotations
Evidence codes: IAGP association of genotype and phenotype

Associated genes (1):
- BMPR1B (bone morphogenetic protein receptor type 1B): implicated, IAGP

Disease: acromesomelic dysplasia 3
An acromesomelic dysplasia that is characterized by short stature and shortened limbs with severe distal limb anomalies with rudimentary fingers and toes and that has material basis in homozygous mutation in the BMPR1B gene on chromosome 4q22.
Identifier: DOID:0081237
Synonyms: acromesomelic chondrodysplasia, with genital anomalies; acromesomelic chondrodysplasia with or without genital anomalies; acromesomelic dysplasia, Demirhan type; AMD3; AMDD
Parent terms: is a autosomal recessive disease; is a acromesomelic dysplasia; is a ovarian disease; is a Congenital Limb Deformities
